Organism: Mus musculus
Source: DoRothEA, low-confidence levels D and E
Confidence scale: A (highest, curated) to E (lowest, predicted from motifs or co-expression)

Confidence D, negative mode of regulation (358):
Katnb1 Gprasp3 Ezh2 Sorbs1 Dlgap1 Prkch Pisd Pde4c Rab37 Dynlt1a Tmem184b Uqcc1 Ablim1 Nsfl1c Myof Lamc2 Trib1 Tbx3 Slc2a1 Fbln2 Stat6 Clasp1 Nfx1 Gnai2 Syt17
Anxa11 Ptp4a2 Kitl Ap2s1 Nhsl3 Dynlt1b Chit1 Calb2 Ezr Myh9 Srebf1 Bhlhe40 Bcl9l Ahdc1 Frmpd2 Tpcn1 Klf6 Arhgef10l Tcf7l2 Akr1a1 Arsb Igfbp6 Stn1 Ampd3 Axin2
Tacc2 Zmynd8 Dnm2 Msi2 Col27a1 Arid1a Piwil2 Itgb6 Rhof Bahcc1 Rcc1 Atf4 Ptpn5 Slc22a23 Pyroxd2 Prpf31 Id1 Slc22a5 Abhd2 Irag1 Cobl Cdk5rap3 Dennd3 Itgb5 Upk2
Krt8 Cyth1 Fam110a Gpat3 H13 Pax8 4930523C07Rik Nfia Tbc1d10a Trio Mical2 Slc25a37 Bcar3 Acsl5 Abt1 Jade2 Ssu2 Atp11a Dnmbp Foxk2 Rnf43 Cfap161 Dynlt1c Cited4 Nfatc2
Emp1 Spats2l Cldn4 Ccnd3 Ntpcr Smad6 Nav2 Fgfr2 Itga3 Rasd2 Grin2b Cd276 Lasp1 Dynlt1f Nsmce1 Gosr2 Rps3 Egfr Cotl1 Gse1 Dusp5 Mrps22 Kcmf1 Anxa2 Dnajb12
Cd9 Zfp385a Cd247 Banp Cyth4 Trim41 Tnfrsf1a Zc3h4 Cd44 Hrh1 Psd4 Rxrg Ntng2 Tspan14 Tjp3 Smad3 Pdcd11 Hivep3 Hdac4 Slx4ip Xxylt1 Zfat Mtmr4 Bcl3 Rpgr
Phf19 Elfn2 Mrtfa Fstl1 Ablim2 Smg5 Ubap2l Pkd1l2 Alpk3 Speg Tbc1d1 Rere Cdcp1 Zfp36l1 Mgll Txnrd1 H1f0 Scarb1 Tacc1 Lbhd1 Pdp1 Gna12 Arhgef3 Rasgrf1 Sec14l1
Macf1 Stpg1 Bcas3 Glp2r Mfap3 F2rl1 Lhpp Myo1e Gsn H3c11 Zbtb16 Septin9 Aff1 Slc22a21 Tox2 Trappc9 Prkag2 Eeig1 Rack1 Capzb Klk8 Pxdn Gpam Nsun4 Gdpd5
Myo18a Pbx1 Krt18 Csgalnact1 Camk2g Shisa5 Osbpl3 Slc44a3 S100a11 Acp7 Vangl2 Fhl2 Mpo Apbb2 Arsg Pcyt1a Frmd5 Rgs10 Pcbp1 Olfml2a Abtb2 Cpa5 Col13a1 Shank2 Slc39a11
Afap1l2 Asap1 Mdm4 Anxa4 Steap3 Ube2o Errfi1 E2f2 Sap30bp Gramd1b Kcnma1 Plekha2 Copz2 Eml2 S100a13 Hnf1a Trmt44 Ppargc1b Btbd16 Svil Ogfod3 Nedd4l Ptk2b Afap1 Tsen2
Rbp1 Mdga1 Lmna Abcc3 Eps15l1 Best1 Opa3 Capn2 Slc16a5 Ntsr1 Ttc7 Baiap2l1 Mlph Tspan18 Ptma Ksr1 Rgs9 Ceacam19 Cmip Gfpt2 Dab2ip Vsir Osbp2 Tns3 Tstd2
Sh3pxd2a S100a2 Gramd4 Fat1 Nsmce2 Ube2h Pacsin2 Myc Npas2 Ccn4 Fgl1 Fam114a2 Tmbim1 Acsbg2 Eif3k Ak2 Phldb2 Ehf Srp68 Stk24 Plcg2 Krt19 Srrm3 Ctbs Dusp7
Pola2 Pcx Atp2b4 Ier5 St6gal1 Hpcal1 Runx1 Agap1 Nat10 Tmem114 Creb5 Clec16a Lpp Cbx8 Rptor Fam107b Tmem131l Fhad1 Synj2 Celf4 Ppp1r9b Sfxn3 Tns2 Ubash3b Plekhg3
Wipi1 Atoh8 Igf1r 2900026A02Rik Tanc1 Abca4 Slc3a2 Dpf3 Grhl2 Plb1 Cacna1a Elovl6 Gas7 Smyd2 Vmp1 Baiap2 Col16a1 Rpe Bcl6 Daglb Tiam1 Tgfbi Pou2f2 Tprg1 Cpne2
Terf2 Tln2 Has3 Clip2 Dennd2b Cuedc1 Gdf15 Sh3bp4

Transcription factor: Zc3h8 (zinc finger CCCH type containing 8)
